Organism: Mus musculus
Source: Rat Genome Database disease ontology annotations
Evidence codes: IAGP association of genotype and phenotype; ISO sequence orthology

Genes annotated directly (3):
- Kdm6a (lysine (K)-specific demethylase 6A): IAGP from MouseDO; ISO from CTD
- Kmt2d (lysine (K)-specific methyltransferase 2D): IAGP from MouseDO; ISO from ClinVar PMID:12482968; ISO from CTD PMID:20711175; 2 more
- Kdm5c (lysine demethylase 5C): ISO from ClinVar

Further genes annotated to more specific terms (5):
- Dnmt3b (DNA methyltransferase 3B)
- Hcfc1 (host cell factor C1)
- Kmt2a (lysine (K)-specific methyltransferase 2A)
- Kmt2b (lysine (K)-specific methyltransferase 2B)
- Zbtb24 (zinc finger and BTB domain containing 24)

Disease: Kabuki syndrome
A syndrome characterized by multiple congenital anomalies and mental retardation. Other characteristics include a peculiar facial gestalt, short stature, skeletal and visceral abnormalities, cardiac anomalies, and immunological defects.
Identifier: DOID:0060473
Synonyms: Kabuki make up syndrome; Kabuki makeup syndrome; KMS; Niikawa-Kuroki syndrome
Parent terms: is a syndrome; is a vestibular disease; is a hematopoietic system disease; is a Multiple Abnormalities
Child terms with annotated genes: Kabuki Syndrome 1 (7); Kabuki Syndrome 2 (1)
